Proprotein convertases (PCON)
Drosophila melanogaster, FlyBase gene groups

Identifier: FBgg0001449
Parent terms: subgroup of S8 serine peptidases (S8P)

Members (4):
- amon (amontillado)
- Fur1 (Furin 1)
- Fur2 (Furin 2)
- S1P (Site-1 protease)
